Organism: Rattus norvegicus
Source: Alliance of Genome Resources disease annotations
Evidence codes: IEA electronic annotation

Associated genes (1):
- C5 (complement C5): implicated via orthology, IEA based on C5 (Hsa)

Disease: complement component 5 deficiency
A complement deficiency that is characterized by susceptibility to recurrent bacterial infections especially to infections of enveloped organisms, and has material basis in mutation in the complement component 5 (C5) gene on chromosome 9q33.2 that encodes the fifth component of complenent, a part of the innate immune system.
Identifier: DOID:8158
Synonyms: C5D; C5 deficiency; dysfunction of the fifth component of complement (C5); Leiner disease
Parent terms: is a complement deficiency
